Hsf (Heat shock factor)
Drosophila melanogaster, GTRD 18.06

Method: at least one ChIP-seq meta-cluster of the factor in the promoter, -1000 to +100 bp from the transcription start site

Bound genes (2128):
CG8187, GlcAT-S, Usp47, CG12379, elav, eIF3c, fs(1)h, Nepl8, Eglp4, Hmg-2, CG42717, twf, bbg, CG17930, Sirt1, 14-3-3zeta, CG6295, CG10011, Ptpmeg2, promL, alien, Taf2, CG32243, Lpin, lola,
snoRNA:U14:30Ea, PCNA2, CG4686, CG5913, CG13071, Cdk4, E(z), aPKC, Topors, Ype, FBgn0050497, Snapin, Traf6, spo, Arp3, CG18661, sni, SMC3, snRNA:U6:96Ac, Syx4, bcd, lncRNA:CR44700, CG4860, SsRbeta, EloA,
CG7099, CG17328, muskelin, CG13038, CG2812, smg, DnaJ-1, asRNA:CR43833, CG2930, tRNA:Tyr-GTA-1-8, wkd, CG2698, Rbsn-5, Herc4, MFS18, Arl5, psidin, CG7656, pths, Idh3b, FBgn0265180, cuff, Gr66a, Dad1, CG31886,
FBgn0259700, Krn, ver, Ube3a, RpL11, pre-mod(mdg4)-E, siz, Mtap, jb, Coq3, CG3045, sea, Ubc6, Tango10, Mppe, Gcn5, FBgn0265191, spidey, Aptx, Pgant4, scaRNA:MeU1b-A234, Pih1D1, CG31294, Gp93, heca,
Rab39, RpS19b, CG15628, CG11151, Fbxo42, CG7006, TBPH, CG34056, RhoGAP16F, CG4658, Lk6, tty, CG14762, disp, dup, CG8036, lncRNA:CR31840, TTLL12, SMC1, eIF3a, CG3104, CG3764, Sin3A, Uhg4, CG12877,
CG2246, CG17896, prod, Ugt35D1, CG31798, FBgn0030294, CG9686, Cmpk, Bulli, mir-9378, sgg, Usp20-33, ckn, nemy, br, Arp5, kn, lncRNA:CR44589, lncRNA:CR44127, sofe, Abi, sau, jigr1, ClpP, CG13896,
tRNA:Ala-CGC-1-3, cm, CG10947, Gs2, Drp1, CG7017, p53, CG5065, CG1812, Atpalpha, comt, Bap60, FBgn0266441, htk, Ciao1, Ctf4, Uck, POSH, Pis, CG11760, Fsn, CG12099, CG42556, FBgn0028336, pre-mod(mdg4)-U,
ND-42, CG42662, anox, Inx7, sff, Daxx, CG10324, alpha-Man-IIb, Xe7, CG43901, Cnx99A, CG4586, lncRNA:CR45319, CG9674, RanGAP, Tsp42Er, fand, CG5554, CG13384, CCT5, CG3788, CG9471, CG5646, CG3857, Nacalpha,
PPO3, P58IPK, sp3, Mnat9, Rlb1, CG9399, ey, Etfb, CG9837, RhoGAP19D, Arp53D, Rtnl1, CG13690, tRNA:Gln-TTG-2-1, Chd1, CG11309, CG17065, CG32448, CG5281, Msp300, Act5C, Rpn3, rdog, CG17572, CG32100,
PDZ-GEF, Reph, snoRNA:Psi18S-1347c, DhpD, CG3337, eIF4G2, lncRNA:CR45650, CG8132, BI-1, IntS10, Rpn6, CG14395, lncRNA:CR44214, Rpp14a, snoRNA:Me28S-G3255a, CG32452, Sptz, lncRNA:CR44761, tin, CG14543, CG30349, ThrRS, lncRNA:CR44058, mthl1, lncRNA:CR44222,
Dp1, tRNA:Val-CAC-1-1, ds, mRpS7, RabGGTa, snoRNA:Psi28S-2949, CG5577, Cap-D2, snoRNA:U49:66Db, CG6834, ECSIT, CG8861, Treh, csw, CG31808, snoRNA:Or-CD11b, CG43184, asRNA:CR45108, fsd, Liprin-beta, Mkp, lncRNA:CR44526, CG14715, CG5515, mfrn,
Mes2, Syx17, CycH, lncRNA:CR44965, CG15706, dome, CG17129, Myd88, RpS20, Pex10, Ttc19, Tsp29Fb, CG7639, CG9331, RpS10a, CG32832, Bub3, GstD10, CG2017, CROT, fs(1)N, CHMP2B, CG1354, Ciz1, Pyroxd1,
mRpL23, Parp16, kmr, Ldh, sNPF, PlexB, Pkc98E, asRNA:CR44169, Trp1, Prx6b, CG10418, CG15701, RpL13A, sta, CG3348, Neurochondrin, snoRNA:M, CG33170, CG17726, Kap-alpha3, Vha100-2, lncRNA:CR34044, PolZ2, CG3638, lncRNA:CR44092,
snoRNA:Psi18S-640g, ITP, Tak1, CG8788, Diap2, CG7379, Afti, lncRNA:CR45643, Elp6, lncRNA:CR45730, Vps50, Unc50, GlcT, CG14258, asRNA:CR43243, Ama, RpL37-1, InR, Snrk, snoRNA:U14:30Eb, SelT, rdgA, Cdk12, lace, snoRNA:Me28S-A774a,
cact, CG42353, CG8079, Hsp22, Oamb, twz, IntS6, CG43658, asRNA:CR45141, CG13408, eIF1, tRNA:Lys-CTT-1-10, snoRNA:Me28S-U2134b, Eogt, Mgat2, CG14689, FBgn0037010, CG8306, CG17190, CG32687, lncRNA:CR44361, Hs2st, ms(3)K81, prtp, CG7115,
lncRNA:CR45345, Xbp1, CG10600, sn, Z600, tRNA:iMet-CAT-1-5, lncRNA:CR44833, Pdrg1, CG42613, CG8026, CG14805, snoRNA:Psi18S-1275, RpL24, Hsp27, Sys1, sds22, ATPsynC, CG34034, yin, CG13481, Smyd4-4, SLIRP2, RapGAP1, dco, Regnase-1,
CG34185, lncRNA:CR42765, Deaf1, SMC2, Rif1, senju, Taf12, mbc, Prx2, Pdk1, FBgn0086031, MYPT-75D, CG5846, lncRNA:CR43256, CG3009, PAPLA1, bin3, Atg2, FBgn0259705, Gr23a, mAcon1, Ns4, Dap160, Dus3, FBgn0035416,
nmdyn-D7, RpS28b, U2af38, Mon1, CG3437, Poxm, Grip71, CG11504, Fam92, CG12093, THG, CG13901, CG7810, CG8298, snoRNA:Psi18S-1377b, Rgl, wrd, lncRNA:CR46258, WASp, Lectin-galC1, RpL34b, DCTN6-p27, Lipt1, cpo, CG42361,
CG13339, Atg7, Psa, CG31279, brat, CG7744, bowl, row, CG11779, CG31802, CG4558, HemK2, loj, CG42538, CG8908, CR15345, CG30460, Irbp18, CG9338, LanB2, CalpB, CG11964, FBgn0053199, CG2961, Tsp42Eg,
Hnf4, Sodh2, Hpf1, bbx, NK7.1, lncRNA:CR44966, CG12935, CG17075, chif, dpr20, pre-mod(mdg4)-V, CG7881, msk, lncRNA:CR43949, Tgi, CG12301, CG5916, CG8319, mys, CG10098, CG7484, bcn92, FBgn0086046, pns, CG5849,
Tango4, mRpS21, asRNA:CR45891, Hrb87F, CG13016, SNRPG, lncRNA:CR43399, E(var)3-9, CG2926, CG6415, Sil1, Sec6, tst, papi, lncRNA:CR46090, Cds, alc, Ogdh, CG1943, Adck1, Spec2, asRNA:CR44390, TTLL5, Su(P), Tmx3,
CG1785, lncRNA:CR33218, CG30281, Su(var)2-HP2, asRNA:CR43463, CG9727, pico, Argk1, CG5435, CG7071, lncRNA:CR45725, CG42379, Mlf, CG31510, Sc2, RnrS, Atg17, Sema1a, asRNA:CR43481, Rab3GAP1, Jwa, asRNA:CR44892, asRNA:CR45133, CG8420, CG1907,
Sk2, BCAS2, COX5B, Naus, RhoGDI, Polr3H, CG43346, lncRNA:CR43848, l(1)G0004, Mtpalpha, mRpL4, Ttc1, Pex11ab, CG9948, Ugt316A1, pre-mod(mdg4)-AB, CG9646, dpr14, CG15878, Pfdn6, ntc, gce, CG5114, CG18809, Miro,
Trm7-32, sol, vri, gish, lncRNA:CR45444, HDAC3, SclB, lncRNA:CR45414, Sgt1, lncRNA:Hsromega, HtrA2, snoRNA:Psi18S-1377a, RpS30, CG8929, Sec24CD, CG34126, Dhod, Vha16-1, rdx, Vps8, CG11710, nudC, CG32085, CG11267, CG32176,
scat, SMC6, rgn, ifc, r2d2, CG17982, Wdr33, CG7889, myo, Wdr24, pyx, PolD2, CG14488, CG30350, Pax, ArfGAP3, sky, CG12025, dpr2, COX7B, sut1, CG42837, lolal, CG7632, CG13675,
Mkk4, AsnS, CG32808, l(3)L1231, CG12096, RhoGEF3, CG12024, CG4942, CG4476, mask, Cnep1r2, CG17490, MEP-1, Gbs-76A, LRP1, CG3253, CAP, X11Lbeta, CG10232, Top1, Lon, lncRNA:CR31044, Hsp70Ba, Ptpa, Fbxl4,
MED17, rho-7, dre4, CG10077, CG2061, CG17778, CG5653, Nubp2, snoRNA:Me28S-G764, RpS11, Amun, lncRNA:CR46015, CG10898, CG30122, CG9926, Rev1, Son, snoRNA:Psi28S-1232, Dpp10, CG15115, Sar1, Mer, CG43886, UQCR-14, RpL13,
CG3032, CG30015, CG2608, Hsp70Ab, CG16721, nxf4, rogdi, CG46315, GIIIspla2, CG2931, Rab30, CG3165, Kdsr, Prp31, CG3776, EMC4, Tusp, CG1105, lncRNA:CR44525, Vps33B, CG13994, Tsp3A, CG12643, CG1888, CG42360,
SCOT, Ac78C, Trmt6, sncRNA:CR43603, snoRNA:Psi28S-2444, lncRNA:CR44565, pkaap, snoRNA:Me28S-A2113, lncRNA:CR44723, CG32856, l(3)04053, Coq4, Golgin97, PTPMT1, CG1074, CG9004, Rbf2, CG7950, Mad, Mtch, Arl1, imd, CG11912, RpS28a, CG7536,
CG8142, SAK, CG15322, betaggt-I, cindr, gb, MED7, snoRNA:Psi28S-3342, snoRNA:Me18S-C1831, mir-4908, RpS15, Ugalt, CG14352, Tmem18, Mtl, Fkbp14, car, CG42382, CG32115, lncRNA:CR45720, Cox17, CG12054, Hsp26, CG42807, DIP2,
CG9815, lncRNA:CR45593, CG33225, Dic1, barc, heix, CG13018, Sec61alpha, jar, N, Vajk4, CG6928, Hsc70-5, CG42260, Ucp4A, Usp12-46, TfIIS, Dph4, Seipin, CG14100, magu, CG13919, CG7627, CG8042, lncRNA:CR44440,
Dscam4, sgll, fray, CG10338, Agpat4, CG13085, CG5021, Setd3, CG6966, TAF1C-like, CCT8, MagR, mRpL24, RpS21, pad, CG15742, Art3, Droj2, RpL10, Pgk, Ufd4, Vha55, toc, Sec61beta, AP-1mu,
CG1635, FBgn0052226, CG33155, PolE4, Calr, CG7988, CG18549, RpS15Aa, CG7841, CG2993, asRNA:CR44996, SerRS, pigs, HnRNP-K, mfr, CG11858, Nadk1a, RpL23A, rumi, CG6511, CG11247, CG15212, Vps13D, sick, CG2258,
CG4593, sei, CG6345, MICAL-like, nclb, CG1523, Gga, l(3)05822, Patsas, pzg, Sfp26Ad, CG10660, CG43345, Atg18a, Sfmbt, CG7208, step, CG4098, Fib, DnaJ-H, solo, CG12402, Atf3, CG6567, CG32590,
SuUR, DnaJ-60, Nepl20, CSN3, swa, RpL8, M6, Tbcd, CG3860, CG45060, CG2186, CG7806, Caper, Bka, Nelf-A, Snap29, MICU3, CG6465, Ing5, pdgy, pre-mod(mdg4)-AE, CG15172, CG6424, CG13058, Asator,
CAH2, fok, CG12236, CG3246, Ercc1, Alg3, Bace, lncRNA:CR44344, CG31789, CG34290, CG45100, mael, Tsp42El, CG14200, Abp1, RhoGEF2, Fur1, prage, Tapdelta, Dnaaf6, Glyp, B52, mgl, FBgn0036660, CG45065,
FBgn0264751, Karl, Rrp1, CG17283, JMJD6, FBgn0266448, Sarm, CG5805, CG11444, CG13933, Tfb5, lncRNA:CR44480, CG2656, Rox8, cac, lig, ND-B17, CG9427, out, Kank, smash, FBgn0036999, CG44569, Npc2b, Atat,
snoRNA:Me18S-A469, pyd, CG32182, Hmu, rtv, Gdap2, CG34417, lncRNA:CR30055, CG11723, Pgant1, mRpL37, ssp, Gcn2, Pal1, vg, eIF4E1, tamo, Smyd3, Hem, lncRNA:CR44149, asRNA:CR45928, CG1647, vir, Mic26-27, Aef1,
l(3)psg2, Tlk, CG7394, snoRNA:Or-CD11c, TfIIB, CG33169, P5cr, asRNA:CR44083, asRNA:CR44065, Hrd3, ASPP, asRNA:CR43906, fal, RpL17, Sry-delta, CG6700, Ufsp1, lncRNA:CR42862, Pgant9, HPS1, asRNA:CR45999, RpL14, lilli, gwl, CG10576,
alpha-Catr, CG18622, asRNA:CR43257, CG10479, RpLP0-like, gw, Ssl1, CG15525, CG9215, RpS4, Mhcl, mthl5, CG13671, Snx21, Tango2, CG9133, CG7213, mew, Sec3, Nup160, CG8320, Hcs, Ccz1, CG6962, Arf6,
Glg1, CG11695, Rab26, CG13921, CG14636, Pdss2, Tim17b1, RpS29, ND-51, Ten-a, mRpL53, mir-282, ZnT63C, CG8841, Hexo2, tRNA:Asp-GTC-1-4, CG9147, RpS14b, rin, l(1)G0320, inaF-B, ro, CG1602, sfl, sw,
CG5001, Ufd1, CG16825, FBgn0259704, inc, ND-24, rhea, asRNA:CR45008, cue, Prm, mRpL13, Neurl4, Rtel1, Phs, CG9890, CG10026, Setx, Rack1, Zpr1, Bin1, Rtca, Fbw5, EMC6, CIA30, CG7943,
Ras85D, Flo2, CG7694, Sox102F, Tom40, CG5757, Gpdh1, eEF2, Cht11, Mnt, Syn2, CG5500, garz, Bem46, Pino, CG8206, MESK2, RpL37A, IleRS, vig2, Vha36-1, blw, CG33229, lncRNA:CR45169, CG5096,
Dpy-30L1, RpL10Ab, corolla, CG14634, Serinc, CG5721, Prx4, NTPase, ND-MWFE, Acsf2, mTor, Nuak, tzn, EloB, eIF6, osk, Usp30, Rb97D, nod, DUBAI, Obp83cd, CG13563, Reps, CG43295, Adk2,
CG32069, CG32137, CG6592, CG34447, Mob2, kibra, CG10433, CG34140, lncRNA:CR43963, HmgZ, CG5335, Gr28b, CG11035, SelG, sra, asRNA:CR42871, CG17260, Trxr1, snoRNA:U49:66Da, wac, l(2)efl, Shc, CG11597, CG15237, Hsp70Aa,
CG17712, Hap40, Ykt6, CG8765, Mhc, l(2)k09848, CG13733, GstE13, RtcB, mtDNA-helicase, CG9705, GluProRS, Gapdh2, Elys, RasGAP1, mal, CG9920, Sirt6, CG15390, Eglp3, dnc, goe, glo, snoRNA:185, CG31431,
CG4496, FBgn0037636, Best1, CG8097, RpS27, Vps36, Nhe3, Tom7, CG7130, Msr-110, sle, CG5388, gammaTub23C, tx, Ino80, 140up, Mybbp1A, CG1774, lncRNA:CR44619, RhoGAP68F, sloth1, FBgn0260441, mtd, Hsc70-3, Axn,
mlt, E23, CG8892, Adgf-A2, ball, sti, Aps, RpL26, snoRNA:229, Obp99b, CG11248, stet, sug, CG9641, U2af50, PIG-U, hpo, asRNA:CR46067, mrj, CG2082, CG6833, ATPsynE, lncRNA:CR44616, CG3698, PGS1,
PIG-F, CG1620, CG44838, CG7183, l(3)72Dn, CG3491, Ctl2, CG33110, Tpi, Reg-2, CG14966, mir-9377, pll, Ube4B, tRNA:Leu-CAG-1-7, lncRNA:CR45906, TfIIA-L, CG3163, qkr58E-3, CG43680, tRNA:Tyr-GTA-1-3, GCS2beta, RpL4, Hex-A, asRNA:CR43889,
CG42240, cu, Fer2LCH, CG2915, CG1607, bark, rdgC, PIG-A, CSN5, Hers, peng, Srp14, MED27, X11L, CG14339, Hsp70Bbb, TRAM, bigmax, prel, PAN3, CG17834, CG9776, MESR4, RpS5a, fax,
CG8043, CHES-1-like, osp, snoRNA:Me28S-G980, sm, Helz, p, lectin-28C, CheA29a, Boot, RpS10b, ben, CG33695, Rheb, CG3609, Trf2, CG15043, Pp2B-14D, CG42671, sbb, CG13101, Ubi-p63E, Cbp20, Try29F, CG1792,
mir-4981, Cdc45, CG4911, CG11882, AGO1, Polr2F, MFS14, CG33792, CG5946, CG15120, Nelf-E, Uba2, CG11825, Cht7, lncRNA:CR45645, GILT2, lncRNA:CR45808, CG34029, levy, eEF1gamma, Rbp1, CG5498, Eip75B, Ythdc1, CG2006,
lncRNA:flam, FucTB, Dus2, CG13185, CCHa1-R, Mal-A5, CG1416, stv, CG44532, sdk, CG7668, lncRNA:CR44497, shep, CstF64, CG33932, Plp, ed, egl, CG4049, shot, CG12699, CG31224, Sdb, CG3792, meigo,
NimC4, CtsL1, PIG-M, Mur2B, lncRNA:CR45749, CG10555, CG2321, CG11357, RpL5, Chchd2, AANATL7, tRNA:Lys-CTT-2-1Psi, CG32022, lncRNA:CR44274, lncRNA:CR43475, ClpX, pug, IFT52, CG8034, CG10366, P5CDh1, crp, lncRNA:CR34335, Idh3g, tral,
Spred, qjt, CG32267, CG8531, Hsp68, CG3625, RpL30, HBS1, GstE14, CG4707, RpL19, CG10237, CG1142, Reck, Tnpo-SR, CG6191, CG2003, cno, Sf3b6, Fibp, spel1, Ufc1, PolA1, ERR, mars,
CG13226, Als2, CG45088, pnut, stc, CG10383, CG32599, lncRNA:CR44421, SF2, CG3587, mRNA-cap, CG17271, snoRNA:Psi28S-2562, CG8188, hng1, Oatp30B, hdm, CG31176, CG15012, sc, Paip1, slv, lncRNA:CR45820, CG4440, tRNA:Leu-CAA-2-2,
CG32196, Polr3D, PK1-R, CG12224, CG2921, Mettl2, Dys, brk, asRNA:CR46082, baf, tmod, CG16787, CG11456, tutl, RIOK1, CG5131, Atet, danr, CG32706, Ripalpha, mus301, Cpr97Eb, Pgm1, skd, CG31550,
Ids, pre-mod(mdg4)-AD, CG14882, MED30, mil, Ranbp21, His2Av, CG42233, CenG1A, CG7601, Hsp60C, Slu7, CG18128, EMC3, Fhos, CG12321, CG14089, chn, CG11857, phr6-4, CG8389, CG1827, CG9689, NLaz, fbl,
CG16984, CG10628, cnn, Pgant3, trsn, CG10274, pre-mod(mdg4)-W, deltaCOP, CG4022, Toll-7, CG5254, asRNA:CR44429, NetB, tth, pds5, CG12194, lama, pod1, Tpst, wgn, moody, CG42542, lncRNA:CR43144, RhoGEF4, CG34247,
Eh, Rdh1, Dg, Dnz1, CG9981, RpS18, regucalcin, MED15, mrt, GstD7, lncRNA:CR45636, snoRNA:Psi18S-1377c, vimar, SLIRP1, CG9130, ReepA, snoRNA:Psi18S-640f, Mpc1, atos, CAH3, NaPi-III, Tnpo, Ire1, snoRNA:Psi18S-525j, snoRNA:Psi18S-525h,
pre-mod(mdg4)-Y, Spase22-23, trio, Septin5, Svil, Phyhd1, RluA-1, CG10147, CG7849, Zif, CG42494, RpLP1, Amacr, Kap3, CngA, fl(2)d, smp-30, LeuRS-m, eIF5, CG7650, Osi24, CG8312, CG4572, CG5815, mei-41,
CG14671, Orcokinin, app, CG4338, lncRNA:CR42794, Rpp21, snoRNA:Psi18S-640e, RpLP0, Rad60, CG17977, brwl, l(2)gd1, aph-1, Gorab, Marf1, CG30156, Muted, betaTub56D, spi, Nepl19, asRNA:CR45827, Gmd, CheB93b, Gprk2, mrn,
pre-mod(mdg4)-X, IA-2, lncRNA:CR43302, ebi, DAAM, pck, l(2)37Bb, MBD-like, AP-2alpha, cnc, Naa80, elm, CG4199, CG8617, tRNA:iMet-CAT-1-4, Tfb1, Ns2, aop, CG17646, Lap1, CG13689, 128up, Hr96, Taf4, SERCA,
Dlc90F, zf30C, mRpS2, Polr2B, tRNA:Val-TAC-1-1, FBgn0030170, par-6, CG10467, Zfrp8, CG14687, GstO3, REPTOR, Vha68-1, tRNA:Thr-AGT-1-4, CG13631, CG13501, Dlic, Dpit47, MED10, CG15118, svr, CG4497, CG2211, Top2, galectin,
Exd2, Trmt61, fzr, Tcs5, D19B, Alp12, CG32276, CG45064, KLHL18, CG3301, CG42380, Duba, CG4927, asl, Cap-H2, Oda, coro, CG45101, ninaG, CG31368, Hsp60A, Rok, CG31917, Keap1, Doa,
Sf3b1, tRNA:Trp-CCA-2-2, Rpn13, mir-375, T48, sturkopf, CG4592, cnir, CG7218, CG17002, SCCRO4, mir-275, Btk, bic, CG5098, Msh6, snoRNA:Psi28S-3327a, Kah, CG45087, CG30016, CG14757, Cdc6, MFS10, CG10527, CG17300,
NiPp1, vas, mtSSB, RpL36, CG10602, Ndfip, e(r), CG14537, mir-305, CG32603, Polr2H, CG13390, larp, CG17221, pre-mod(mdg4)-C, yps, Mur11Da, Sox14, CG12942, Cdk1, CG42568, tRNA:Tyr-GTA-1-7, Fem-1, fliI, Nrt,
ph-p, p47, caly, CG13887, Hip1, snoRNA:Psi18S-525i, CG12299, CG4511, Hmbs, pbl, Tsp42Eq, CG10747, CkIalpha, CG15387, Stt3B, Nph, Usp15-31, asRNA:CR45621, CYLD, CG4297, CG7992, CG15203, CG9498, Ip6k, asRNA:CR46005,
kel, amon, chas, Pde6, CG5674, CG13097, CG33111, Pglym78, VhaAC39-2, CG42381, CG6770, CG8372, tun, CG14630, CG42394, SkpA, PIG-G, CG32264, Coq7, CG12898, RpL27, RpS19a, mts, asRNA:CR44064, dsd,
lncRNA:CR44503, RhoGAP93B, CG42820, CG10713, CG33458, Lip4, unc-119, beta-PheRS, mir-iab-8, CG11839, CG7692, snoRNA:Psi18S-1347b, asRNA:CR43637, CG7330, Elp5, CG11975, snoRNA:Or-aca4, RpL28, SkpB, gus, Daao1, pes, CG15747, Hs3st-A, Sugb,
CG32982, CG32681, bves, Stip1, RpL32, lncRNA:CR44126, dachs, Gbeta76C, IntS9, CG6204, mRpL41, CheA56a, Clamp, MED6, PolrMT, mRpL11, HSPC300, Hmt4-20, Ndf, AOX1, CG10413, lncRNA:CR32660, CG1965, Pdp, mir-34,
CG13713, RpL41, CG43163, CG33116, CG1275, CG33012, Smg5, fws, CG7029, bun, Sfxn2, TfIIA-S, whd, FBgn0035987, ush, Agps, spn-A, lncRNA:CR45277, Hsp83, PNPase, mRpS10, snoRNA:Or-CD11a, puml, Hsp23, Txl,
mRpS23, CG5342, Ac13E, gro, Csl4, CG12091, RpL7, CG7220, BEAF-32, Mec2, CG9886, CG4829, dlg1, SpdS, CG34348, CG31681, Chro, NHP2, lncRNA:CR44075, CG3902, RpL34a, hppy, CG14990, CG43293, RpL22,
brm, lncRNA:CR44331, Su(var)3-7, tRNA:Lys-TTT-2-1, snoRNA:Psi18S-525k, Hat1, CBP, yem, apt, TH1, CG12974, CG10165, Bug22, CG5611, Samuel, FBgn0001974, Faf2, Reg-5, Sptr, asRNA:CR42254, CG13955, orb, Kdm2, snoRNA:Me28S-U2134a, CG42788,
Pld3, lncRNA:CR44895, wake, CG11679, Ent2, FBgn0039959, CG12715, Dsp1, asRNA:CR44512, Vps15, CG9921, yki, CG32767, mir-4949, ND-SGDH, Src64B, COX5A, CG3358, CG3829, Rs1, CG15025, lncRNA:CR44867, Brf, asRNA:CR45682, lncRNA:CR43130,
Alh, CG30373, lncRNA:CR43626, nrv2, CG2182, CG10804, CG11085, CG31145, snRNA:7SKa, CG12811, asRNA:CR46104, CG13023, hid, CG3552, lncRNA:CR44651, for, snoRNA:Psi28S-2626, CG9706, CG7785, CG34195, Sesn, frc, CG3085, CG4313, Nle,
CG4743, snoRNA:Or-aca5, Unr, nanos, CG30427, Cyt-c1L, Shark, CG5439, beat-Ia, FBgn0266452, pasi2, Fntb, lncRNA:CR44809, CG6805, CG30075, Dic4, org-1, OtopLa, CG8155, Mapmodulin, Sod2, CG11755, Vajk2, PGRP-LB, CG5290,
FBgn0266446, Acn, lncRNA:CR45888, RpL27A, CG7737, usp, APP-BP1, Ccs, RhoGAP71E, Snx27, CG14610, CAH16, mRpL34, Ada3, bug, Cyp6u1, lncRNA:CR44810, retm, CG15111, CG14645, Hakai, tefu, Dp, unc-5, Rpp20,
MRP, CG6195, CG17294, FBgn0266526, gt, CG9743, enc, PIG-L, Kpc1, spri, CG14434, CG3588, CG12118, CG9630, nebu, CG3407, px, Snx3, Sur-8, CG2004, CG44286, Vha16-5, CG31055, Hml, CG46311,
Obp50e, CG5953, CG8249, Tina-1, CG34253, eIF2Bbeta, TppII, CG11170, asRNA:CR44020, Nplp3, CG43736, wtrw, CG17187, Rsbp15, CG14327, CG7600, RpS3A, Dh31-R, Herp, Mrm2, CG7369, E(spl)mdelta-HLH, NC2alpha, psq, Nup37,
asRNA:CR45908, sqd, CG16904, lncRNA:CR44273, lncRNA:CR42657, Cp190, TfIIEalpha, sncRNA:157, pont, plu, Fer1HCH, CG9184, Rint1, CG6550, gammaSnap1, FBgn0033356, Pex13, SNCF, CG7333, e(y)2, mdy, CG4101, l(2)10685, wmd, sls,
CG33285, PIG-Q, CG43725, tub, alphaCOP, CG30411, NaCP60E, Lamtor3, GatA, ave, SNF4Agamma, Gpat4, CG9662, Nrx-1, chb, MED16, Grip84, CG12986, grp, CG7328, l(2)34Fd, lncRNA:CR44339, CG18131, CG17574, CG34231,
lncRNA:CR45668, CG9522, CG14795, Pex14, Hsc70-4, msn, FBgn0266451, CG31855, CG18266, sloth2, Nct, tRNA:Ala-CGC-1-2, Pepck1, Glo1, Send2, snoRNA:Me28S-A774b, Pex16, pAbp, CG10802, CG8360, tou, Or88a, CG8067, Ubi-p5E, Kmn2,
Nup98-96, FBgn0014002, CG42747, Pi3K21B, RpL18A, iPLA2-VIA, Cdc16, snoRNA:Psi18S-1295, PEK, Dref, Isha, spas, FBgn0026370, nej, Stt3A, Rme-8, CG42232, aru, SPoCk, CG14965, FBgn0086076, lncRNA:CR44320, Cchl, CtsL4, AMPdeam,
IntS11, CG7789, Gmppa, CG3760, CG14968, CG1662, CG32075, ND-ASHI, Hsp110, CG12316, snoRNA:Psi18S-920, CG15784, CG33465, frj, Rpn5, CG8366, Lmpt, CG7133, CG8004, PGRP-LA, Ets96B, scaRNA:MeU5-C46, Or7a, Bgb, CG4836,
COX6B, tRNA:Ile-AAT-1-9, lobo
